# foregut morphogenesis

Organism: Mus musculus
Source: Gene Ontology annotations
Aspect: biological process
Evidence codes: IMP mutant phenotype

The process in which the anatomical structures of the foregut are generated and organized.

Genes annotated directly (1):
- Notch1 (notch 1): acts upstream of or within, IMP (results in morphogenesis of foregut duodenum) PMID:16107537

Further genes annotated to more specific terms (11):
Acvr2b, Ctnnb1, Epb41l5, Foxf1, Foxp4, Gata4, Nckap1, Shh, Smad2, Smad3, Sox17

Identifier: GO:0007440
Parent terms: is a anatomical structure morphogenesis; part of digestive tract morphogenesis
Child terms with annotated genes: embryonic foregut morphogenesis (11)
